Disease: mutilating palmoplantar keratoderma with periorificial keratotic plaques
Species: Danio rerio
Database: Alliance of Genome Resources disease annotations
Description: A keratosis characterized by a bilateral mutilating palmoplantar keratoderma and periorificial keratotic plaques with severe pruritus of lesions.
Identifier: DOID:0112011
Synonyms: mutilating palmoplantar hyperkeratosis with periorificial keratotic plaques; OLMS; Olmsted syndrome; palmoplantar and periorificial keratoderma
Parent terms: is a palmoplantar keratosis
Child terms with annotated genes: X-linked mutilating palmoplantar keratoderma with periorificial keratotic plaques (1)
Evidence codes: IEA electronic annotation

Associated genes (1):
- perp (p53 apoptosis effector related to pmp22): implicated via orthology, IEA based on PERP (Hsa)

Further genes annotated to more specific terms (1):
mbtps2
